Amarogentin
Homo sapiens, Probes & Drugs

Targets (4):
- TAS2R30 (taste 2 receptor member 30): agonist; biochemical pActivity 6.39
- TAS2R43 (taste 2 receptor member 43): agonist; biochemical pActivity 4.12
- TAS2R46 (taste 2 receptor member 46): agonist; biochemical pActivity 4.17
- TAS2R50 (taste 2 receptor member 50): agonist
